Phenotype: chemical compound accumulation: absent (1D-myo-inositol 1,4,5-trisphosphate)
Species: Saccharomyces cerevisiae S288C
Database: Saccharomyces Genome Database phenotype annotations
Parent terms: is a chemical compound accumulation: absent

Genes whose perturbation gives this phenotype (1):
- PLC1 (phosphatidylinositol phospholipase C): null, classical genetics PMID:9565610; null, classical genetics, glucose stimulation of nutrient-starved cells PMID:14618376
